Hepatitis C virus Internal ribosome entry site messenger RNA (HCV IRES mRNA)
Therapeutic Target Database, discontinued target

Synonyms: mRNA of HCV IRES
Class: mRNA target

Drugs by highest clinical status
Discontinued in Phase 2: ISIS 14803
